# REC1

Organism: Homo sapiens
Source: Harmonizome dataset CCLE Cell Line Gene CNV Profiles
Set type: cell line
Association: gene-cell line associations by copy number variation of gene across cell lines
Measurement: copy number variation by microarray

High copy number (1107):
PAK3, PHLDA1, NAP1L1, LINC00433, LINC00353, LINC00559, MIR622, KRR1, GLIPR1, CAPS2, GLIPR1L1, GLIPR1L2, KCNC2, PCSK5, JAK1, RYR3, ATXN7L3B, CNPY2, SLC39A5, GAPVD1, LINC00410, LINC00379, MIR18A, MIR92A1, MIR17,
MIR20A, MIR19A, MIR17HG, MIR19B1, GUCY2GP, TECTB, DNAJC14, TMEM198B, MMP19, ORMDL2, SARNP, GDF11, CD63, RDH5, OR2AP1, TMT1B, OR10P1, GPC5, STK32B, LOC100507377, MST1P2, TAF1B, SMARCC2, ESYT1, MYL6,
MYL6B, ZC3H10, RPL41, PA2G4, E2F7, CROCCP2, IL23A, COQ10A, CS, PAN2, APOF, STAT2, TIMELESS, MIP, SPRYD4, GLS2, NBPF1, PDIA6, ATP6V1C2, NOL10, PYM1, DGKA, RAB5B, IKZF4, PMEL,
CDK2, SUOX, RPS26, MIR4261, CYS1, KLF11, LINC00309, MIR4500, SLITRK5, ITGA7, BLOC1S1, BLOC1S1-RDH5, ANKRD52, RRM2, SERTAD2, LGALSL, MIR4434, LOC339807, AFTPH, MYO1D, MIR4500HG, DBIL5P2, CSRP2, ZDHHC17, NABP2,
RNF41, ZFC3H1, THAP2, FAABTP, TBC1D15, MRS2P2, RAB21, TPH2, LOC100506274, GRASLND, CMPK2, RSAD2, RNF144A, ATP5F1B, BAZ2A, SNORD59B, SNORD59A, RBMS2, FANCL, KCNF1, ODC1, SNORA80B, CIMIP5, SLC66A3, FLJ33534,
NT5C1B, RDH14, NT5C1B-RDH14, GRHL1, SLC1A4, LOC400958, CEP68, RAB1A, ACTR2, MDH1, ERG, UGP2, VPS54, SILC1, TRHDE-AS1, YWHAQ, LINC01249, LOC100132215, OTX1, WDPCP, FAM161A, CCT4, BBS10, OSBPL8, LINC00299,
NACA, PTGES3, HSD17B6, RDH16, SDR9C7, LINC00487, MIR4429, PRIM1, ITM2C, SPATA3, SPATA3-AS1, LOC151484, GPR55, MSGN1, KCNS3, LINC01122, CPSF3, ITGB1BP1, IAH1, SPRED2, SLC25A21, TMEM17, LOC400940, OSR1, MIR4757,
SOX11, ADAM17, EHBP1, NAV3, TSPAN8, ABRAXAS2, BRAF, ID2, LRIG3, UMODL1, BCL11A, HPCAL1, MIR1252, E2F6, RAD51AP2, SMC6, VSNL1, GEN1, FAM110C, PAWR, CACTIN, FZR1, SMIM24, CACTIN-AS1, TBXA2R,
DOHH, GIPC3, MFSD12, TEKTIP1, HMG20B, PIP5K1C, TJP3, ZFR2, APBA3, MATK, MRPL54, RAX2, ZNF518B, TMEM18, ALKAL2, ACP1, LINC01115, SH3YL1, MIR637, DAPK3, SNORD37, EEF2, NMRK2, ATCAY, LINC01304,
CLNK, DEMA1, LOC339803, SANBR, PEX13, COMMD1, MIR617, SLC16A7, B3GNT2, MIR5192, KIDINS220, ZBTB7A, DNMT3A, PIAS4, MIR1301, DTNB, LGR5, LIN7A, MIR618, XPO1, ASAP2, TAC3, MYO1A, ZBTB39, ACKR5,
WDR44, MIR1277, LINC00570, ROCK2, LOC645949, MIR4432, MYT1L-AS1, TLE6, THOP1, SGTA, ZNF556, ZNF554, ZNF555, SLC39A3, DIRAS1, GNA15, S1PR4, GNA11, ZNF57, ZNF77, TLE5, TLE2, PXDN, RNASEH1-DT, RPS7,
NFIC, COLEC11, TRHDE, NCLN, ALLC, AHSA2P, PUS10, RNASEH1, ADI1, TRAPPC12, MYF5, MYF6, PPP1R12A, PDXDC1, PTPRQ, CELF5, LINC00954, TTC32, SNORA70B, REL-DT, REL, PAPOLG, SH2D3A, GPR108, TRIP10,
SLC35F6, CENPA, POMC, MBOAT2, CIB4, CIMIP2C, KCNK3, ASXL2, OTOF, PTPRB, TRIM54, MPV17, SLC30A3, UCN, DNAJC5G, GTF2F1, SLC25A41, ACER1, MIR3940, KHSRP, ALKBH7, CLPP, PSPN, OCM2, STAT6,
TAFA2, MIR4798, TNFSF9, TUBB4A, CD70, TNFSF14, C3, EFNA2, MIR4262, NTSR2, GREB1, FAM174C, FLJ36777, GRPEL1, TADA2B, LOC100129931, CFAP184, MIR4454, ERBB3, TBC1D14, SYT1, PRR30, PREB, ABHD1, CGREF1,
TCF23, OST4, AGBL5, TMEM214, MAPRE3, EMILIN1, KHK, MIR3125, SLC5A6, ATRAID, TINCR, SAFB2, SAFB, SCN8A, FIGNL2, FAM228A, ANKRD33, ACVRL1, TAMALIN, ATG101, ACVR1B, NR4A1, PELI1, TPO, CAD,
PLEKHJ1, SF3A2, MIR1227, AMH, MIR4321, OAZ1, JSRP1, PEAK3, APOB, OTOGL, USP34, SLC25A23, KRT80, MUCL1, OR6C75, OR6C3, DPYSL5, MYT1L, LAPTM4A, SIRT6, CREB3L3, MAP2K2, LARP4, KCNMB4, LINC02874,
CFAP418-AS1, POLRMT, HCN2, RNF126, FGF22, BSG, KIF3C, MIR3138, GTF3C2, PTPRR, HTRA3, SELENOI, DRC1, AFAP1-AS1, MIR4699, ACSS3, LOC650293, HMX1, PPFIA2, STAC3, R3HDM2, SHMT2, COXFA4L2, PSAPL1, NAB2,
NEMP1, AFAP1, PCSK4, REEP6, ADAMTSL5, PLK5, C19orf25, MBD3, MEX3D, APC2, SH3TC1, KLHL29, LOC285484, WFS1, MIR378D1, JAKMIP1, CIRBP, CIRBP-AS1, GAMT, DAZAP1, RHOB, LRATD1, MUM1, ITSN2, TRIB2,
TP53I3, FKBP1B, SF3B6, WDCP, MFSD2B, ATAD2B, UBXN2A, NRTN, UQCR11, MICOS13, RPL36, HSD11B1L, PFN4, FAM228B, LSM7, LINGO3, NDUFA11, VMAC, CAPS, LOC100128568, RANBP3, GDF7, LDAH, DOT1L, SDHAP1,
GLYCAM1, DCD, LACRT, FAM186A, MIR1293, LIMA1, CENPO, PTRHD1, OR6C1, CRB3, OR6C65, OR6C76, OR6C2, DRD5, ZNRF4, OR6C70, OR6C68, DNAJC27, EFR3B, LINC00592, ADCY3, ANKRD24, DIP2B, CNOT2, MIR548I2,
ATF1, TMPRSS12, RFX2, PRR22, DUS3L, RAB3IP, LONP1, GZMM, CDC34, RAB10, HADHA, LOC100506474, PRSS57, FSTL3, WDR1, GPR78, TRMT44, ACOX3, HADHB, ADGRF3, GADD45B, MISP, LMNB2, TIMM13, PALM,
LINC01587, EVC2, LETMD1, HIGD1C, SLC11A2, LRP1, NXPH4, MIR1228, ACSBG2, C2CD4C, EVC, LPIN1, PTPRS, MRFAP1L1, BLOC1S4, S100P, NDUFS7, CYTL1, MSX1, LYAR, NSG1, TMEM128, ZBTB49, FUT3, FUT5,
RPS15, STX18, TMPRSS9, SHC2, STX18-AS1, SPPL2B, FUT6, KRT73, ABLIM2, BTBD2, ABHD17A, KRT86, KRT81, PPP1R1A, PDE1B, NCOA1, TESPA1, NEUROD4, MAN2B2, MRFAP1, OR9K2, OR6C74, OR6C6, DNAJC27-AS1, OR6C4,
KRT7, OR10A7, LOC93622, EBI3, CSNK1G2-AS1, VAV1, ADAT3, SCAMP4, KRT2, ATP8B3, GAREM2, TMT1A, KLF16, MIR4274, CPZ, CALCOCO1, ATP5MC2, GALNT6, CELA1, POU6F1, SMAGP, BIN2, DAZAP2, CSRNP2, TFCP2,
MLLT1, GPX4, CRMP1, ARHGAP45, POLR2E, ATP5F1D, MIDN, PPP2R2C, SBNO2, LOC100133461, KLHL13, OTOP1, TCF3, USP17L30, USP17L21, USP17L28, USP17L22, USP17L20, USP17L5, USP17L29, USP17L26, USP17L27, USP17L24, USP17L25, USP17L19,
USP17L17, USP17L15, USP17L13, USP17L12, USP17L11, USP17L10, USP17L18, USP17L9P, USP17L6P, HS1BP3, ADRA2C, GTSF1, SLC4A8, RNF4, CFAP99, PLPP2, CNN2, GRIN3B, TMEM259, KRT72, WDR18, CSNK1G2, SDC1, SV2C, CLVS1,
KRT74, KRT71, KRT82, KRT75, NCKAP1L, LOC100288123, MIR1909, REXO1, HNRNPA1, NFE2, LINC02381, CBX5, MIR3198-2, SMUG1, ESPL1, SLC61A1, MIER2, MYG1, PFDN5, CBARP, PEX11G, LOC100128573, SAXO5, CLEC4G, CD209,
CLEC4M, CLEC4GP1, MIR4745, CATSPERD, PTBP1, MIR3187, PLPPR3, KRT79, KRT78, KRT3, KRT1, KRT4, KRT77, KRT76, STK11, LRPAP1, HOXC9, HOXC8, HOXC6, MIR196A2, LOC100240735, HOXC13-AS, HOTAIR, LOC100240734, HOXC11,
HOXC10, HOXC13, HOXC12, IZUMO4, AP3D1, HGFAC, ATF7, LOC100652999, CFD, ELANE, PRTN3, AZU1, MOB3A, ZNF740, KRT18, CYRIA, KRT8, KIAA0232, LINC00955, TMIGD2, SHD, FSD1, MXD4, HAUS3, MIR4800,
ZFYVE28, SLC75A1, NOP14-AS1, NOP14, ADD1, HTT-AS, YJU2, TNS2, GRK4, FAM86EP, MPND, EVI5L, FLJ22184, LYPLA2P2, STAP2, DENND1C, ABCA7, MIR4747, MATN3, IGFBP6, SH3GL1, CTXN1, TIMM44, SNAPC2, TGFBR3L,
KISS1R, ONECUT3, LRRC8E, MAP2K7, KRT6B, KRT6A, KRT5, MIR148B, GPR84, KRT84, PUM2, TMED11P, EIPR1, CTBP1-DT, LOC100130872, CTBP1, RARG, AAAS, NPFF, RNF212, DPP9, ZNF358, ARID3A, DPP9-AS1, FCER2,
MCOLN1, PCP2, PET100, XAB2, CAMSAP3, SP7, UHRF1, MIR615, FLJ12825, HOXC5, HOXC4, CSAD, TNIP2, MKNK2, TPGS1, MAGI2, TMEM175, GAK, MADCAM1, ITGB7, KDM4B, CIMAP1D, LOC283335, IDUA, DGKQ,
FNDC10, MIB2, GNG7, PNPLA6, DOK7, ZNF721, PIGG, TICAM1, ZNF876P, ZNF141, R3HDM4, SOAT2, MIR7-3, MIR7-3HG, MIR4746, ZAN, UBXN6, CHAF1A, CCL25, ELAVL1, MSANTD1, KRT83, HTT, FEM1A, KRT6C,
COPZ1, ZNF385A, SPON2, UVSSA, HDGFL2, PLIN4, SSU72, ARHGEF18, RETN, STXBP2, TRAPPC5, MCEMP1, SORCS2, SH3BP2, INHBC, FAM193A, CRIPAK, ATP5ME, CERS4, ARRDC5, PLIN3, MED16, ARHGAP9, ATP23, DCDC2,
DDIT3, MARS1, EIF4B, FGFRL1, SLC26A1, ITGA5, SLC35E2B, FLJ25758, MMP23B, ADGRE4P, ZNF732, FBN3, DEFB131A, PCGF3, TARBP2, AMHR2, PRR13, MAP3K12, PCBP2, SP1, MAEA, MYL5, SLC49A3, GLI1, INHBE,
HOPX, PDE6B, SNTG2, LOC100506844, MBD6, ASPNAT, LRG1, PLIN5, ADGRE1, LETM1, TMEM129, SLBP, FAM53A, TTC28, POLN, RGS12, NBAS, DCTN2, NICOL1, NELFA, MIR943, ADAMTS10, SCARNA22, INSR, SEMA6B,
MBD3L2, MBD3L3, MBD3L4, MBD3L5, ZNF557, MMP23A, MARCHF2, HNRNPM, SPRYD3, LOC100129917, KRT85, DDX1, KANK3, RPS28, MIR4999, ANGPTL4, RAB11B-AS1, ACTL9, MYO1F, ABCA11P, ATXN8OS, NSD2, RAB11B, PRAM1, ZNF414,
OR2Z1, WDR35, PDCD1, RTP5, LINC00348, MIR4748, TMED1, MIR199A1, OR7E24, ZNF699, ZNF559, ZNF177, ZNF559-ZNF177, OR7D4, ZNF266, MBD3L1, FGFR3, ZNF558, C19orf38, OR7D2, ZNF595, ZNF317, MUC16, TACC3, CTDSP2,
MIR26A2, SNTB2, SNX29P2, NDUFA7, KIF5A, TIPE1, MYDGF, PTPRG, ILF3-DT, ZNF121, ZNF562, ZNF561, ZNF561-AS1, UTP4, OR7G3, OR7G1, OR1M1, OR7G2, CPLX1, VPS4A, TMED6, NIP7, COG8, PDF, PTCH1,
AVIL, TSFM, EEF1AKMT3, METTL1, CYP27B1, PIP4K2C, KLHL1, GALNT15, TERF2, ATG4D, MIR1238, MIR638, QTRT1, SLC44A2, ILF3, ZNF812P, ZNF846, FBXL12, UBL5, PIN1, DNM2, ZNF560, CYB5B, SPMAP2, MST1L,
TSPAN31, MARCHF9, CDK4, ENKD1, C16orf86, GFOD2, PDPR, DTX3, B4GALNT1, ARHGEF25, SLC26A10P, OS9, EYS, ZNF426, ZFP90, DPEP3, SLC12A4, DDX28, DPEP2, CTRL, CDKN2D, AP1M2, KRI1, CDH3, CHTF8,
HAS3, KEAP1, AGRP, RIPOR1, ACD, PARD6A, CARMIL2, CTCF, AGAP2, AGAP2-AS1, TANGO6, DUS2, THAP11, EDC4, NRN1L, NUTF2, PSKH1, PSMB10, LCAT, CENPT, TSNAXIP1, CDH1, ZNF718, SLC7A6OS, PLA2G15,
SMPD3, SLC7A6, NFATC3, PRMT7, ESRP2, OLFM2, SHFL, RDH8, COL5A3, C3P1, HSD11B2, SNORD105, SNORD105B, PPAN, ANGPTL6, EIF3G, P2RY11, PPAN-P2RY11, RANBP10, S1PR5, ATG4B, DTYMK, DACH1, ICAM1, MRPL4,
ICAM5, ICAM4, DNMT1, MIR4322, S1PR2, TPPP3, TUBB8, ZDHHC1, ATP6V0D1, FDX2, ZGLP1, RAVER1, LINC00700, CDC37, MIR1181, LINC00200, LRRC36, ICAM3, BCAS1, ING5, NEU4, KLF6, TYK2, DIP2C-AS1, MIR5699,
WDR37, IDI1, IDI2-AS1, IDI2, GTPBP4, ADARB2-AS1, LIN52

Low copy number (1599):
IGF1 EFCAB6 MIR4674 RNU6-53P LCN2 COL4A1 RAB11A C15orf61 IQCH-AS1 SKOR1 CALML4 CLN6 FEM1B LOC145837 RPLP1 KIF23 LCTL IGDCC4 IGDCC3 PARP16 MIR4511 DENND4A CLPX PDCD7 CILP
PPIB UBAP1L KBTBD13 SNX22 SPG21 ANKDD1A RASL12 SLC51B MIR1258 CWC22 PDK1 DLX2 FKBP7 PIF1 PLEKHO2 SNAPC5 SNORD16 RPL4 SNORD18A SNORD18C SNORD18B SCARNA14 TIPIN DIS3L MIR4311
ANP32A-IT1 MIR4312 AAGAB IQCH SPESP1 EWSAT1 MAP2K5 GLCE SMAD6 CIAO2A SNX1 TRDN SLC24A1 DPP8 MTFMT HOXD4 HOXD1 HOXD3 MIR10B HAGLR HNRNPA3 LINC01116 MIR1246 GAD1 DYNC1I2
GORASP2 SLC25A12 DCAF17 METTL8 SCRN3 CIRSR SP9 LINC01305 RAPGEF4-AS1 IFT70B IFT70A TTN-AS1 RBM45 PJVK MIR1272 RBPMS2 CDCA7 MAP3K20-AS1 LINC01124 SP5 NR2E3 MIR3128 NFE2L2 DNAJC10 NEUROD1
FRZB NUP35 UBE2E3 MIR4437 CFAP210 PHOSPHO2 PPIG KLHL23 SSB METTL5 UBR3 ADPGK-AS1 HCN4 USP3 CORO2B MIR629 TLE3 PCLAF DOCK9 MIR4673 KLRC2 INTS14 DAPK2 HACD3 HOXD8
HOXD9 HOXD-AS2 HOXD12 HOXD10 HOXD11 MTX2 HOXD13 EVX2 CHRNA1 DLX1 PRKRA PLEKHA3 OAZ2 MAP3K20 ZWILCH SENP8 HIGD2B MIR630 GOLGA6B BBS4 ATF2 MIR933 ATP5MC3 CSNK1G1 AGPS
SCN7A LARP6 THAP10 ABCC4 CERS6-AS1 SPC25 DHRS9 RFTN2 MARS2 MOB4 KLHL41 BBS5 FASTKD1 PHOSPHO2-KLHL23 REC114 TBC1D21 INSYN1 CD276 OLA1 C2CD4B C2CD4A ANP32A USP3-AS1 FBXL22 ITGA11
LACTB APH1B LINC00593 B3GALT1 MIR561 ZSWIM2 NEMP2 COL3A1 ORMDL1 MFSD6 MIR3606 MIR1245A MIR1245B ASNSD1 INPP1 PMS1 DIRC1 SLC40A1 MSTN HIBCH SUPT4H1 TSPOAP1-AS1 MIR142 MIR4736 MIR3129
COL5A2 TNFRSF10C OR4D1 MSX2P1 OR4D2 LINC01088 ITPRID2 CUEDC1 MRPS23 SUPT3H NOX5 DYNLL2 VEZF1 SRSF1 WIPF1 LNPK CHN1 GPR155 METAP1D PDE11A TTN SP3 MAP2K1 COQ10B SF3B1
HSPD1 HSPE1-MOB4 HSPE1 GRAMD2A ADPGK HEXA-AS1 HEXA TMEM202 HAT1 LOC100130691 TTC21B-AS1 LOC100506124 TTC21B CT62 LRRC49 G6PC2 TPM3P9 STOML1 LOXL1-AS1 NPTN NABP1 VPS13C MIR628 PIGB MGC15885
PIAS1 MIR190A TRIP4 PAQR5 RPS27L TPM1 RAB8B CA12 LOC283731 ISLR2 ISLR STRA6 GOLGA6A ANKAR TFPI GULP1 FAM171B NEO1 NAB1 LPO MIR4268 AKAP19 RNF43 PIERCE2 CHPF
TMEM198 MIR3132 MIR3131 WNT6 WNT10A CYP27A1 SLC23A3 PRKAG3 ASIC4 DNPEP CRYBA2 ABCB6 CFAP65 ZFAND2B DES IHH LOC100129175 FEV GMPPA RETREG2 SPEG LINC00608 MIR375 CDK5R2 MIR153-1
RESP18 STK16 DNAJB2 GLB1L ANKZF1 ATG9A PTPRN TUBA4A TUBA4B TTLL4 CNOT9 STK36 RNF25 SLC11A1 VIL1 CTDSP1 MIR26B PLCD4 ZNF142 USP37 BCS1L GPR39 QRFPR EPX MKS1
PPP1R1C LOC100130452 GTF3C3 C2orf66 ITGA6 MEGF11 CCPG1 AMY2A NCKAP1 DUSP19 ITGA4 SAXO2 LOXL1 STARD5 TMC3 CFAP161 MEX3B MIR549A RSL24D1 RAB27A PYGO1 C22orf46P PRTG MYO1B SMAD3
POLR2M OSGEPL1 SLC4A3 OBSL1 INHA STK11IP MPO TSPOAP1 WDR75 SNU13 TOB2 PHF5A TEF CHRNA5 CSDC2 PMM1 CHRNA3 CHRNB4 DNAAF4 NHEJ1 CHADL POLR3H ZC3H7B XRCC6 ACO2
DESI1 CXCR2 CXCR1 CATIP TMBIM1 HSP90AB4P FAM219B MPI CCDC150 CYBRD1 PKM EDC3 CYP1A1 CLK3 PCGEM1 PPCDC COX5A RPP25 SEMA7A LOC729739 CYP11A1 DNAAF4-CCPG1 CELF6 APOBEC3C GALNT3
ARID3B UBL7 UBL7-DT CERKL CPEB1 BOLL MIR4774 NOSTRIN ZNF761 IDH3A EFL1 CEMIP CARF WDR12 GCNT3 NEIL1 GOLGA6D GOLGA6C MIR631 ZNF280D MAN2C1 MIR4313 CIMAP1C DNM1P35 COMMD4
SNX33 CSPG4 IMP3 SNUPN LOC349160 FAM81A ZNF804A ZC3H15 FARSB FOXB1 RFX7 DNAJA4 SKIC8 CRABP1 ZNF765 HYKK CNPPD1 PSMA4 L3MBTL2 GPBAR1 AAMP PNKD RANGAP1 GCG CXCR2P1
FAP RUFY4 GCA DPP4 BCL2A1 ST20-AS1 ZFAND6 SLTM RCN2 TSPAN3 SCAMP2 SNORD43 SNORD83A SNORD83B SNORD139 ATF4 RPS19BP1 STK17B LMAN1L ULK3 CPLX3 MIR4513 CSK PARP6 TLK1
PRMT2IP SCAMP5 APOBEC3D LOC645752 CRTC3 UACA CHRM2 ACSBG1 ADAMTS7P1 GOLGA6L10 IL16 TLNRD1 MESD MIR4514 ABHD17C GLS HDDC3 FSIP2 MAN2A2 FES FURIN PRC1-AS1 PRC1 MESP1 PEX11A
WDR93 PLIN1 ICA1L BNIP2 TICRR FBXO22-AS1 FBXO22 UBE2Q2 PTPN9 AQP9 LINC00926 C15orf40 RAMAC MIR2116 CCNB2 WHAMM FSD2 SCARNA15 LOC200726 ADAM23 ITGAV HMG20A CRYGB CRYGC CRYGD PLEKHM3
LINC00597 MOGAT1 CTSH MORF4L1 IDH1-AS1 IDH1 CCNYL1 RPE MIR4775 FZD5 METTL21A CRYGA ADAMTS7 IREB2 LOC283692 LOC338963 AP3B2 ARPC2 FAM117B RASGRF1 MIR4713 TIPE3 IFIH1 RPL37A IGFBP5
AP4E1 DCAF13P3 ST20 DNAJB7 MINDY2 LINC00927 USP50 MIR4766 ST13 SLC25A17 XPNPEP3 ONECUT1 LINC00928 CCDC140 NOL12 GGA1 SH3BP1 CDC42EP1 LGALS2 LGALS1 ANKRD44 UNC45A RCCD1 CCDC134 CYP1A2
GABARAPL3 MIR33A RAPGEF4 LOC253044 CARD10 MFNG SEPTIN3 USP8 LOC400927 GABPB1-IT1 HDC SMIM45 SHISA8 DTWD1 SREBF2 CCDC33 CENPM SNORA70F APOBEC3G APOBEC3F TM2D3 LOC91450 CBX7 TBC1D2B SATB2-AS1
SH2D7 CHCHD5 IL37 POLR1B SLC20A1 TTL FLJ42351 IL1A IL1B CKAP2L STAT4 CAVIN2 TMEFF2 GTF2A2 MIR5094 ARPIN KIF7 SATB2 NRG4 PSMD14 SIN3A LOC145783 EEF1B2 SNORA41 SNORD51
CD28 NMB LINC00933 WDR73 SEC11A ZSCAN2 SCAND2P ALPK3 LDHAL6B UBE2Q2P1 RNF111 MIR3130-1 MIR3130-2 CALCRL ENTHD1 MYL1 KCNE4 WBP2NL MNS1 TEX9 LOC283693 MIR184 ANKRD34C SLC24A5 CREB1
CTXN2 MYEF2 TNS1 CBX6 IGFBP2 TRPM7 FAH SPPL2A RBX1 DMC1 KDELR3 TNP1 LEO1 EID1 ARPP19 MIR1266 BCL2L10 TMOD2 MIR659 MIR658 FGF7 IFT27 LL22NC01-81G9.3 ANKRD54 GALR3
CYTH4 H1-0 GCAT RHCG MIR9-3 CSF2RB CIMIP4 TST NCF4 MPST RAC2 PDXP SSTR3 MIR9-3HG IL2RB TLN2 LOC100506472 TAB1 MIEF1 RPL3 MGAT3 SLC39A10 FOXRED2 NGRN CIB1
TTLL13 LINGO1 ZNF774 MIR4712 GABPB1-AS1 SLC27A2 ACSL3 EPHA4 ASB9P1 MIR99AHG GBP3 ETFA TYRO3P IDH2 EIF3D SCN2A SCN3A GRB14 SLC38A11 HYCC2 BZW1 LOC100507140 CFLAR CFLAR-AS1 APOBEC3H
ARPIN-AP3S2 AP3S2 ZC3H8 ZC3H6 RGPD8 TARS3 MAIP1 ACTR3 LOC100499194 MIR4782 C15orf32 LOC100507217 IL36A IL36B IL36G PAX8 PAX8-AS1 FOXD4L1 IL36RN LINS1 ALDH1A3 ASB7 BLM SV2B MESP2
ANPEP GLDN MIR4515 EIF3L BNC1 TM6SF1 NDUFS1 HDGFL3 CTLA4 GCSHP3 CMKLR2 ICOS NRP2 AP1B1P1 MIR663B RFPL2 RFPL3S RFPL3 RTCB DDX17 MAP2 LOC100130899 STK39 MDH1B FASTKD2
MERTK TMEM87B ANAPC1 ACADL KANSL1L SGPP2 PECR TMEM169 LYSMD2 GPD2 NR4A2 ERMN LINC01963 ACVR1 XRCC5 LOC646938 LOC100507443 C2orf80 DUT MTHFS ST20-MTHFS ADAM10 MINAR1 NPTXR DNAL4
LINC01106 FAM227A CBY1 SUN2 TOMM22 JOSD1 CEP152 MIR1281 GNB5 ATOSA SCG3 DMXL2 TMOD3 SECISBP2L MIR4764 PAX3 POLG MAFF TMEM184B CSNK1E C22orf23 POLR2F MICALL1 CACNA1I GDPGP1
IQGAP1 CCDC141 IL38 RLBP1 FANCI ABHD2 TERB2 GATM AFG2B FAM174B RGPD4 SEMA4B OR4F15 OR4F6 SCN1A NDUFB3 COBLL1 AOX1 ORC2 CASP10 TNFRSF13C MIR3175 TYW5 LINC01191 SLC35F5
ST8SIA2 PSD4 RABL2A SLC16A8 BAIAP2L2 LOC100507472 ADSL SLC4A10 MIR4785 TBR1 CYP20A1 FN1 ATIC INO80D SLC5A4 LOC339666 ISX NEDD4 PHETA2 SMDT1 NAGA MIR3909 TOM1 WDSUB1 CPO
PTH2R PIKFYVE ZDBF2 PDE8A LANCL1 GRAP2 ACVR1C CYTIP UPP2 CYP2D6 CYP2D7 SLC5A7 TMED3 RGPD4-DT MAPK6 TIMP3 PSTPIP1 PVALB KCTD17 ZNF710 C1QTNF6 TMPRSS6 MIR4534 SOX10 SLC28A2
PDGFB TFCP2L1 TSN ARIH1 MEI1 SCG2 OGFRP1 TCF20 SPATA41 MRTFA GABPB1 MIR147B SLC30A4 COXFA4L3 BLOC1S6 CHD2 TMEM37 PTPN4 CFAP221 TMEM177 OR4F13P SPATS2L AOX2P SGO2 KCTD18
NIF3L1 CLK1 PPIL3 C2orf69 HMGXB4 SORD FIGN ANXA2 PICK1 ZNG1B SNORD11 SNORD70 SNORD11B NOP58 MCHR1 SELENOS SNRPA1 VPS33B LINC00930 MIR548AP FBXO7 MRPL44 SERPINE2 NDUFA6 TTC23
C22orf42 RASD2 MCM5 SACK1F MIR2355 XIRP2 AEN MIR1179 MIR3529 MIR7-2 KLHL25 MIR1276 AGBL1-AS1 FBLN7 APOL6 CD302 H3P6 GALNT5 DUOX1 DUOXA1 DUOXA2 TRIM69 DUOX2 TMEM185B SMARCAL1
GTPBP1 MYO5C LOC100130451 EFL1P1 CACNG2 CCL20 UNC80 HECW2 NIFK AP1S3 WDFY1 ANKRD30BL MIR5702 DPP10-AS1 DDX18 CCDC93 DBI CERS3 ZNF609 SLC19A3 HMGN2P46 SQOR RGMA SCN9A LINC01101
ELL3 PIN4P1 SERF2 MIR1282 SERINC4 HYPK SERF2-C15ORF63 CASP8 TMEM237 LRP2 TRAK2 STRADB DNM1P46 LINC00924 KCNH7 LYSMD4 ABI2 SH3GL3 RAPH1 INSIG2 LRRC28 MARCHF7 LINC00052 NTRK3-AS1 MRPS11
MRPL46 DET1 ISG20 NDUFA6-DT LOC646736 EN1 CPS1-IT1 CPS1 PML SH3RF3-AS1 EIF3J EIF3J-DT CTDSPL2 CCDC148-AS1 SULT1C2 CCDC138 MFGE8 INHBB KCNJ4 MYO5A COPS2 NDUFAF4P1 MIR4716 SHC4 VWC2L-IT1
PTPN18 OSBPL6 TRIOBP MIR4267 RNU4ATAC ELFN2 TXN2 SYNGR1 GOLM2 C2orf76 MFF RNU12 MIR5703 IMP4 VMA22 DDX11L2 ATP5MGL CYB5R3 TM4SF20 SLC19A4P A4GALT MEF2A ATP8B4 PROC MIR4783
IWS1 LIMS2 GPR17 MYO7B SAP130 POLR2D AMMECR1L C1QL2 SFT2D3 PDIA3 CATSPER2P1 WDR76 MFAP1 FZD7 LOC100144595 ZSCAN29 LCMT2 MAPDA TUBGCP4 ABCB11 EPB42 LOC389033 SCTR LETR1 CHSY1
MIR4266 MIR4265 GALK2 MIR627 ITGB6 CIB2 BPIFC CGNL1 CCNDBP1 TMEM62 HMOX1 APOL5 MB FAM124B CUL3 MIR548F2 SOWAHC PKP4 DIRC3 CYP19A1 SULT1C3 SULT1C4 GCC2 RANBP2 HAPLN3
RALB LOC729911 IRS1 ARL6IP6 POTEE GPR148 BARD1 VWC2L DAW1 POLDIP3 PARVG CCDC74A LOC440910 RAB6D LINC01120 COL4A3 LINC03124 STARD9 HAUS2 LRRC57 FAM138B CDAN1 SNAP23 TTBK2 ZNF106
CAPN3 LOC401010 CCDC74B MED15P9 DNM1P41 SUMO1 GOLGA6L5P CYP27C1 UGGT1 HS6ST1 WDR33 EPB41L5 MAP1A CDK15 CATSPERT PEAK1 FLACC1 RAB6C FAR2P2 ARFGAP3 SLC38A7 ERCC3 MAP3K2 NR2F2 MIR1469
SEPTIN10 GANC VPS39 TMEM87A RBMS1 PNPLA3 TANK SYNM LINC00607 UBR1 SLC5A1 RPRM ZRANB2-DT BMPR2 MIR4439 MIR4776-2 MIR4776-1 SULT1C5P FBN1 SMPD4 ALDH1A2 STAM2 FAM168B PLEKHB2 AMER3
RIF1 MIR4773-2 MIR4773-1 NMI TNFAIP6 RBM43 ARL5A MTLN MALL GOT2 RTL6 CLASP1 PKDREJ GTSE1-DT CDPF1 TRMU GTSE1 BUB1 AGFG1 TTC38 LARGE-AS1 TUBA3D ZFP1 ZNRF1 LDHD
MLKL TCF12 TP53BP1 FRMD5 ALS2 MPP4 TGM7 FTCDNL1 RAB6C-AS1 MIR3679 SNORA50A SNORA46 MARVELD3 ZNF821 IST1 ATXN1L SNORA70D PHLPP2 SNORD71 TAT PGPEP1L HERC1 WDR72 BTBD1 SAMM50
MYZAP GCOM1 PLA2G4D ARRDC4 MIR4714 ZNF592 SPHKAP MARCO SETD6 NDRG4 GINS3 FGF13 CLCN4 SLC12A1 PSMD7 PPARA ARHGEF4 FAM227B CCL22 UPK3A LOC100507334 EP300 ARL2BP MIR4762 LINC00207
LINC00229 MIR4784 LY75 WNT7B LY75-CD302 WASH2P CDRT15P3 GABARAPL2 MZT2A CHST5 RFWD3 LOC100506172 FA2H MIR4719 NUP50-DT KIAA0930 MIR1249 PRR34-AS1 PRR34 LINC00899 LOC730668 HCCAT5 CHST4 ZNF19 ZNF23
PATL2 TGM5 MIR138-2 PRSS54 ARNT2 PLA2R1 LRRK1 SPATA8 AP1G1 PSME3IP1 RSPRY1 SLC28A1 FAM169BP MYO1E NYAP2 MIRLET7A3 MIRLET7B MIR4763 CCDC148 ACMSD CCNT2 CCNT2-AS1 MAP3K19 LOC151475 CAB39
ACAN COQ9 POLR2C CCDC102A DOK4 ADGRG1 ADGRG5 CCL17 CIAPIN1 NOTCH1 RBFOX2 RHBDD1 RIBC2 SMC1B MMADHC GYPC MREG NIFK-AS1 TERF2IP KARS1 ADAT1 PACSIN2 TSPO APOL2 GLG1
TMEM266 MIR3619 CSRNP3 SPG11 MON1B MT3 MT4 BBS2 MT2A MT1L MT1M MT1E MT1A MT1DP MT1JP MT1F MT1B SLC12A3 HERPUD1 MT1X MT1H MT1G MT1IP USB1 ZNF319
MMP15 CFAP263 CSNK2A2 CFAP20 ADGRG3 TTLL1 STAT1 MCAT BIK TNRC6B LIMS1 CPNE2 ABCA12 BAZ2B KATNB1 PPIP5K1 APOOP5 LIPC RAB3GAP1 DAPL1 DOCK10 CX3CL1 SMARCA4 SERHL PRPF40A
RND3 TMEM170A RRP7A MIR4435-2HG TTLL12 WDR59 CTRB1 CTRB2 APOL1 STEAP3 KIF5C B2M AMFR NUDT21 OGFOD1 DHODH NUDT7 MIR3935 GNAO1-AS1 LOC283856 GNAO1 MCTP2 ICE2 PARVB SLC16A14
LOC100507600 CAPNS2 DRC7 CKMT1B NTRK3 NLRC5 CNOT1 CETP ASB17 IKZF2 PGAP1 LHX8 ACADM YY1P2 PIGK CERK TMEM231 PDE1A CLEC3A EPC2 SULT4A1 NUP50 SYCE1L DNAJA2 NUP93
PNPLA5 LYPD1 MYO9A PMFBP1 PKD1L3 SH3RF3 CXCR4 MIR128-1 DARS1 MCM6 LCT SLC6A2 LPCAT2 SIAH1 LOC100507577 EFCAB6-AS1 ABCC11 IFI44 N4BP1 COL4A4 SNORD45A SNORD45C MSH4 NXPH2 LYPD6
SHISAL1 MIRLET7BHG SIRAL2 DNAJB4 GIPC2 ATXN10 CFDP1 EDAR ADAMTS18 FMNL2 PABPC1P2 APOL3 CDH8 ZZZ3 SPMIP8 RABGGTB SNORD45B CNGB1 NETO2 ERICH3 KCNJ3 FBXO36 PLA2G4E EHD4 SP100
UBXN4 SP140 IFI44L HDIP1 LINC00898 MARCHF4 FUBP1 NEXN FBLN1 CACNB4 GNG5 RPF1 UOX PLLP MYLK3 ORC6 VPS35 UBE2Q2P2 GRAMD4 USP33 MYO3B CNTNAP4 GPT2 TXNL4B FPGT
ZRANB3 CBLN1 C16orf78 DYTN VAT1L IRX6 LONP2 MPPED1 MIR548W NHP2 RMND5B GMCL2 N4BP3 FAM153CP PROP1 MIR4423 SSX2IP SAMD13 DNASE2B MCOLN3 GLI2 ARHGAP8 ST6GALNAC5 ZEB2-AS1 SPOPL
NFAM1 RNU5D-1 RNU5E-1 CELSR1 AKAP13 KYNU LRRIQ3 PLA2G6 MAF MMP2 SDR42E1 APOL4 ABCC12 ANKRD26P1 SP110 DBN1 PFN3 F12 PRR7 FAM193B TMED9 B4GALT7 PDLIM7 DDX41 DOK3
TTLL7 CES1P2 LOC646626 BCL10 C1orf52 MCOLN2 ODF2L CLCA1 ACVR2A TRIP12 BCL2L11 DYNLRB2 LINC01364 LMO4 LINC01140 ZEB2 ZNHIT6 HNMT SLCO3A1 ZNF879 ZNF354C CALB2 PHKB
